Organism: Homo sapiens
Source: Alliance of Genome Resources disease annotations
Evidence codes: IAGP association of genotype and phenotype; IEA electronic annotation

Associated genes (2):
- ASPA (aspartoacylase): implicated via orthology, IEA based on Aspa (Mmu), Aspa (Rno) | implicated, IAGP PMID:8252036; IAGP
- SOD2 (superoxide dismutase 2): implicated via orthology, IEA based on Sod2 (Mmu)

Disease: Canavan disease
A leukodystrophy characterized by onset in early infancy, atonia of neck muscles, hypotonia, hyperextension of legs and flexion of arms, blindness, severe mental defect, megalocephaly, and death by 18 months on the average that has material basis in homozygous or compound heterozygous mutation in ASPA gene encoding aspartoacylase on chromosome 17p13.
Identifier: DOID:3613
Synonyms: ACY2 deficiency; Aminoacylase 2 Deficiency; ASPA Deficiency; Aspartoacylase Deficiency; Aspartoacylase Deficiency Disease; ASP Deficiency
Parent terms: is a autosomal recessive disease; is a leukodystrophy; is a Nervous System Heredodegenerative Disorders
